Organism: Homo sapiens
Source: ChEA3 tissue library, breast
Content: genes co-expressed with the factor in samples of this tissue

Co-expressed genes (300):
C2orf81, PDZD7, CHST12, RP11-583F2.1, LRRC74B, RP11-111M22.2, FAAP24, C2orf92, ZNF766, SPATA21, PSPN, IL12RB1, UQCRHL, IFT22, WHAMM, CA5A, C5AR2, ZBTB8A, ZDHHC24, ZNF385C, ZNF383, GATAD1, GTF2IRD2, RP11-15G8.1, RP11-1016B18.1,
KCNA7, AP4S1, MORN3, BBIP1, ZNF268, PCBD2, SCN3B, NOS1, SAG, CHRM5, NKAP, SIRT5, LRP2BP, NRDE2, KCNJ14, KCTD19, CHST6, HINFP, DDX25, ERN2, ACSL6, ZNF546, MTO1, PGPEP1, YIPF4,
MPLKIP, NANOG, P2RX5-TAX1BP3, NPFFR1, ZFP14, GABPB2, DLEC1, HIF3A, HELB, ZNF500, CHRNA7, LRCH3, ABCB9, PDE6B, MCF2L2, DACT3, RPAIN, IFT38, LINC02210, RPS6KA5, SPATA33, ZNF674, NIM1K, SCAND2P, PAAF1,
ORAI2, LCTL, ZNF850, RPLP0P2, ZNF844, MEIOC, SLC35E3, TMEM116, DNASE1, PLCXD1, AC008132.13, PPP5D1P, AC110926.4, PIGP, C15orf40, CLNK, IDO2, TMEM169, TMEM53, OAZ3, CTD-2521M24.4, SNX29P2, RP11-339B9.1, ZNF765, TFAP4,
NMNAT1, AP5S1, RNF222, CATIP, SPRYD4, LRRC57, ATP6AP1L, TMEM192, ZBTB3, SCLY, DAPK2, SLC26A8, WDR93, LRTOMT, ZNF891, DRAXIN, CRPPA, IZUMO1, FLT3LG, LRRC36, TMEM145, SCAI, GSG1, CNR2, ASB18,
ABHD18, ZNF430, HEMK1, RP11-74M13.4, RP11-617J18.1, DHODH, VRK3, METTL2B, MAS1, ZNF396, CCDC30, FAM161B, OPA3, GEMIN6, MYH3, SLC51A, CRX, GSTO2, DNAL1, VENTXP4, ABHD1, COL28A1, ACOT11, ZNF90P1, RAD51D,
ZNF713, RNF125, MAPKAPK5, IBA57, C3orf62, CMB9-22P13.1, SLC7A14, ZNF556, FAM227B, AC156455.2, TCEANC2, AC007040.11, HYKK, FEM1A, CASP16P, LRRC2, TMEM266, ZNF554, ARSG, TBC1D27P, MYCBPAP, SLC4A5, ZNF785, RP11-648O15.1, PDCD6IPP2,
ST3GAL2, MOV10L1, TOGARAM2, CRYBB2P1, KIR3DX1, UBE2L5, BNIP3P28, ATP1A4, OLA1P3, TPTE2P2, NPHP1, RP11-44D5.1, YPEL1, CLVS1, TRMT9B, ZNF154, ARL11, PKD2L2, ZNF665, CTCFL, GOLGA6L22, RP1-296G17.3, ALG14, GALR1, ZNF793,
SLC36A2, ACAP1, TMEM231, BCAS4, RP11-176H8.1, ZNF566, EXOSC6, MS4A10, TRAPPC5, TYW5, MGC2752, SNX22, ATP6V0D2, TMEM170A, ACBD7, ATCAY, LYRM4, CSPG4P12, TCF23, RILPL2, CCDC32, STMND1, RP11-99A14.1, ZNF419, EFCAB11,
PKD1L2, FMC1, TLCD2, CYB5R5, ABRAXAS1, CFAP74, AP1M1, RPS6KL1, CACNA1A, SEC14L6, PIAS2, CCDC62, ZNF445, TRIM59, DDX50P1, ZNF20, HYPK, TVP23A, COA8, SVOP, ONECUT3, DOC2A, NIBAN3, CA14, OR7E94P,
RAB2B, SNRNP35, TCAF2, WDR31, RP11-551L14.4, ZNF774, TNFRSF9, ZBTB25, RP11-266I3.1, SWSAP1, ZNF90P3, GPR82, RBM22P2, AC016712.1, CACNG8, NOS2P3, CCDC127, ZSCAN2, CENATAC, CRB1, RRN3P3, GPR37L1, SLC25A16, RILPL1, SLC13A4,
RIPPLY3, WDR83, DOCK8-AS1, ANKRD45, POU5F2, PSMD9, FBXO44, RP11-402K9.1, KLHL33, SLC25A34, MAST1, RP11-10O17.1, ZNF283, SLC3A1, ZNF506, CYP3A5, MIR9-1HG, MANSC1, ZNF2, HAP1, BEST1, RP11-44F14.1, TMEM236, ZNF8, CRTAM

Transcription factor: DBP (D-box binding PAR bZIP transcription factor)
